Relations of Homo sapiens HSP90B1 in MSigDB transcription factor motif sets, through Pathway Commons

HSP90B1 has its expression controlled by CEBPB; ELK1; ETV7; FOXA2; FOXC1; FOXN1; LEF1; MAX; MYC; PAX4; POU2F1; RELA; RUNX1; RUNX2; SP1; TCF3; ZEB1.